# GO0035567 non canonical wnt receptor signaling pathway

Organism: Mus musculus
Source: miEAA, miRWalk GO mature

microRNAs (8):
- mmu-miR-324-3p
- mmu-miR-340-5p
- mmu-miR-19b-3p
- mmu-miR-194-5p
- mmu-miR-301b-3p
- mmu-miR-7b-5p
- mmu-miR-758-3p
- mmu-miR-223-3p
